Organism: Homo sapiens
Source: Harmonizome
Sets of proteins targeted by drugs by data aggregation

## ANTI-SCLEROSTIN
Genes: SOST

## PSI-697
Genes: SELP

## L-362,855
Genes: SSTR4, SSTR1, SSTR3, SSTR5, SSTR2

## IMMUNE CHECKPOINT INHIBITOR
Genes: TET1, LRP1B, KMT2D, CDKN2A

## BAMINERCEPT ALFA
Genes: TNFSF14, LTB, LTBR, LTA

## COMPOUND 10 [PMID: 31411465]
Genes: KEAP1

## GSK-1995057
Genes: TNFRSF1A

## CET KRAS ANTISENSE OLIGONUCLEOTIDE AZD4785
Genes: KRAS

## CDK9 INHIBITOR PRT2527
Genes: PBRM1

## ANTIPLATELET AGENT
Genes: EDN1

## MANNITOL
A hexitol produced by a variety of organisms including bacteria, fungi, lichens and plants. (Chemical Entities of Biological Interest Ontology, CHEBI_29864)
Genes: CTSG, GGT1, IL17A, DDIT3, PRL, PIK3CG

## (S)-ONDANSETRON
Genes: SLC5A7, CYP1A2

## MAKALUVAMINE C TFA SALT
Genes: TOP2A

## LIPOSOMAL MUC1/PET-LIPID A VACCINE ONT-10
Genes: MUC1

## FLUOROMETHOLONE ACETATE
Genes: NR3C1

## BELIMUMAB
Genes: TNFSF13B

## MRS4162-BODIPY CONJUGATE
Genes: P2RY6

## ETRASIMOD ARGININE
Genes: S1PR5, S1PR4, S1PR1

## NPY-(2-36) (PIG)
Genes: NPY4R, NPY2R

## INDOLE-3-PROPIONIC ACID
Genes: SLC36A1

## 1-AMINOCYCLOPROPANE CARBOXYLIC ACID
Genes: EHMT2

## FARNESYL THIODIPHOSPHATE
Genes: MVK

## JAK2V617F INHIBITOR INCB160058
Genes: JAK2

## DARUSENTAN
Genes: EDNRA, EDNRB

## NVP-CLR457
Genes: PIK3CD, PIK3CB, PIK3CG, PIK3CA

## MRS2950
Genes: P2RY1

## L-366,948
Genes: OXTR

## CST-17
Genes: SSTR4, SSTR1, SSTR3, SSTR5, SSTR2

## PENICILLIN ANTIBIOTIC
Genes: FCGR3B, FCGR3A, NOS1, G6PD

## COMPOUND 24 [PMID: 20346665]
Genes: GRM1


Collection: DGIdb Drug Targets 2026
